RNA stem-loop binding
Xenopus laevis, Gene Ontology annotations

Binding to a stem-loop in an RNA molecule. An RNA stem-loop is a secondary RNA structure consisting of a double-stranded RNA (dsRNA) stem and a terminal loop.

Identifier: GO:0035613
Synonyms: RNA hairpin binding; RNA hairpin loop binding
Parent terms: is a RNA binding
Aspect: molecular function
Evidence codes: ISS sequence or structural similarity

Genes annotated directly: enables, ISS (5):
mettl16.L rc3h1.L fmr1.S dhx9.L fmr1.L
